Organism: Rattus norvegicus
Source: PANTHER Pathway, Enrichment Map gene sets
Note: members projected from human orthologs

Genes (5):
- Amdhd2 (amidohydrolase domain containing 2)
- Gnpda2 (glucosamine-6-phosphate deaminase 2)
- Gfpt1 (glutamine fructose-6-phosphate transaminase 1)
- Npl (N-acetylneuraminate pyruvate lyase)
- Gfpt2 (glutamine-fructose-6-phosphate transaminase 2)

Pathway: N-acetylglucosamine metabolism
Identifier: P02756
